MP_ABNORMAL_IMMUNE_SERUM_PROTEIN_PHYSIOLOGY
Mus musculus, MSigDB 2026.2.Mm, Mammalian Phenotype Ontology

abnormal concentration or function of circulating immune proteins

Exact source: MP:0002723

Members (1165):
1700016L21Rik, 5730403I07Rik, AA467197, Abcb1a, Abcg1, Abhd16a, Abraxas2, Ace, Ace2, Ackr1, Ackr4, Acp1, Acss2, Adam17, Adamdec1, Adamts14, Adamts2, Adar, Adcy9, Adgrg3, Adora2a, Adora2b, Adora3, Adrb2, Ager,
Ahnak, Ahr, Aicda, Aim2, Aire, Akap13, Akr1b8, Akr1c21, Alox8, Anxa5, Apba3, Apc, Apex1, Apobec3, Apoe, Arhgap17, Arhgef1, Arhgef2, Arhgef4, Arhgef5, Arhgef6, Arid3a, Arid5a, Arl4d, Arrb2,
Asah1, Asf1b, Ash1l, Atf2, Atf3, Atg16l1, Atg9a, Atm, Atp11c, Atp7b, Avpr1a, AW112010, Azi2, B2m, B3gnt2, B3gnt5, B3gnt6, B4galt1, Bach2, Bag4, Bank1, Batf, Bbs12, Bbs4, Bbx,
Bcl10, Bcl2l1, Bcl2l11, Bcl3, Bcl6, Bhlhe40, Bhlhe41, Birc2, Birc3, Blk, Blm, Blnk, Bmal1, Bmf, Bmi1, Bpi, Bpifa1, Brcc3, Brd2, Bst1, Btk, Btla, Btn2a2, Btnl2, C1qtnf3,
C1qtnf4, C1qtnf6, C3, C3ar1, C4bp, C5ar1, C9, C9orf72, Cabin1, Cacnb3, Cacnb4, Cadm1, Card11, Card9, Carmil2, Casp12, Casp4, Cav1, Cblb, Cbs, Cc2d1a, Ccar2, Ccdc171, Ccdc50, Ccdc88b,
Ccdc92, Ccl2, Ccl28, Ccl5, Ccr1, Ccr10, Ccr2, Ccr3, Ccr4, Ccr5, Ccr6, Ccr7, Ccrl2, Cd14, Cd160, Cd163, Cd180, Cd19, Cd1d1, Cd200, Cd200r1, Cd207, Cd209a, Cd209b, Cd209d,
Cd22, Cd247, Cd274, Cd276, Cd28, Cd300a, Cd300lf, Cd36, Cd37, Cd4, Cd40, Cd40lg, Cd44, Cd47, Cd59a, Cd6, Cd69, Cd7, Cd72, Cd74, Cd79a, Cd79b, Cd80, Cd81, Cd83,
Cd84, Cd86, Cd8b1, Cdh17, Cdkn1a, Cebpb, Cebpd, Cfhr1, Cgas, Ch25h, Chi3l1, Chia1, Chrna4, Chrna7, Chrnb2, Ciita, Cimap2, Cish, Clca1, Clec12a, Clec4a2, Clec4b1, Clec4d, Clec4e, Clec4f,
Clec4n, Clec7a, Clic4, Clnk, Cmah, Cnpy3, Col10a1, Col17a1, Col1a1, Colgalt2, Comt, Copg1, Coro1a, Cpb2, Cpsf6, Cr2, Creb3l3, Crebbp, Crh, Crlf2, Crp, Crtam, Crtc1, Csf1r, Ctla4,
Ctsc, Ctse, Ctss, Cul5, Cux1, Cxcl10, Cxcl16, Cxcl5, Cxcl9, Cxcr2, Cxcr3, Cxcr4, Cyld, Cyp19a1, Cyp7b1, Cyrib, Dapp1, Dbnl, Dck, Dclre1c, Ddx19b, Ddx46, Ddx60, Def6, Dennd1b,
Dgka, Dgkz, Dhrs4, Dhx58, Diaph1, Dkk3, Dlk1, Dll1, Dmd, Dock2, Dock8, Dok1, Dok3, Dpp3, Drd2, Dsg3, Dsg4, Dtx1, Dusp1, Dusp10, Dusp11, Dusp14, Dusp2, Dusp22, Dusp4,
E2f1, Ebf1, Ebi3, Ecm1, Efhd2, Efs, Egr1, Eif2ak2, Eif2ak4, Elane, Elf4, Elmo1, Enpp2, Enpp3, Ephb6, Erap1, Ercc6l2, Esr1, Exph5, F2r, F2rl1, F3, Fads1, Fam210b, Fam3d,
Fam76b, Fas, Fasl, Fastk, Fbn1, Fbxo11, Fcer1a, Fcer1g, Fcer2a, Fcgr1, Fcgr2b, Fcgrt, Fcmr, Fcrla, Fcrlb, Ffar2, Fga, Fgg, Fgl2, Fgr, Fhip2b, Fibcd1, Fkbp11, Flg, Fli1,
Flt3, Flt3l, Fmo1, Fnip1, Fos, Foxn1, Foxo1, Foxp3, Fpr2, Ftx, Fus, Fyb1, Fyn, G6pc2, Gabpb2, Gadd45a, Gadd45b, Gadd45g, Galnt1, Gapt, Gata1, Gba1, Gbp5, Gcnt3, Gfi1,
Ggta1, Gimap1, Gimap5, Gkn2, Glt8d2, Gm36723, Gmfg, Gnai2, Gnptab, Gon4l, Gpr101, Gpr108, Gpr132, Gpr15, Gpr15lg, Gpr183, Gpr21, Gpr34, Gpr35, Gpr65, Gpr84, Grem2, Grhl3, Grk6, Grn,
Gsdmd, Gstcd, Gstt2, Gt(ROSA)26Sor, H2-Ab1, H2-DMa, H2-M3, H2-Oa, H2ax, Havcr1, Havcr2, Hax1, Hcfc2, Hck, Hcst, Hdac11, Hdac6, Hectd3, Hells, Hexb, Hgsnat, Hif1a, Hivep3, Hmgn5, Hnrnpd,
Hoxa11os, Hoxc4, Hpgds, Hr, Hrg, Hrh1, Hrh4, Hsd17b11, Hsd17b14, Hsf1, Hsh2d, Hsp90aa1, Hspa1b, Hspb1, Hspb8, Htr2c, Htra2, Icam1, Icos, Icosl, Id3, Ido1, Ido2, Ier3, Ifi204,
Ifi207, Ifi35, Ifi44, Ifih1, Ifit1, Ifit2, Ifitm1, Ifnar1, Ifnar2, Ifnb1, Ifng, Ifngr1, Ifnl3, Igha, Ighd, Ighe, Ighg1, Ighg2c, Ighm, Igkc, Igll1, Igtp, Ikbkb, Ikbkg, Ikzf1,
Ikzf3, Il10, Il10ra, Il10rb, Il12a, Il12b, Il12rb1, Il12rb2, Il13, Il13ra1, Il13ra2, Il15, Il15ra, Il17a, Il17b, Il17c, Il17f, Il17ra, Il17rb, Il17rc, Il18, Il18bp, Il18r1, Il18rap, Il19,
Il1a, Il1b, Il1r1, Il1r2, Il1rap, Il1rl1, Il1rl2, Il1rn, Il2, Il20rb, Il21, Il21r, Il22, Il23a, Il23r, Il25, Il27, Il27ra, Il2ra, Il2rb, Il2rg, Il31ra, Il33, Il34, Il36a,
Il36g, Il4, Il4ra, Il5, Il5ra, Il6, Il6ra, Il6st, Il9, Inca1, Ing4, Inpp5d, Irak1, Irak2, Irak3, Irak4, Irf1, Irf2, Irf3, Irf4, Irf5, Irf7, Irf8, Irf9, Irgm1,
Itfg2, Itgad, Itgal, Itgax, Itgb2, Itgb3, Itk, Itln1, Itpkb, Jak1, Jak3, Jchain, Jmjd8, Jph4, Khsrp, Kit, Klhdc10, Klhl22, Klk6, Klra17, Klra8, Klrc1, Klrk1, Kprp, Krt1,
Lacc1, Lair1, Lama2, Lao1, Laptm5, Lat, Lat2, Lax1, Lbp, Lck, Lcp1, Lcp2, Ldlr, Lect2, Lep, Lepr, Leprot, Lgals1, Lgals2, Lgals3, Lgals3bp, Lgmn, Lif, Lig4, Lilrb4a,
Litaf, Lmbr1l, Lpar2, Lpxn, Lrrc19, Lrrc25, Lrrc4c, Lrrc55os, Lrrc8a, Lrrc8e, Lsm3, Lta, Ltb, Ltb4r1, Ltbr, Ly6a, Ly86, Ly9, Ly96, Lyg1, Lyn, Madcam1, Maf, Maged1, Malt1,
Man2a1, Map3k14, Map3k2, Map3k4, Map3k8, Map4k1, Map4k3, Map4k5, Mapk14, Mapk3, Mapk8, Mapkapk2, Marchf1, Marchf2, Marchf3, Marchf5, Marchf7, Marco, Mark2, Mavs, Mbl1, Mbp, Mbtps1, Mc4r, Mcam,
Mcoln2, Mcpt1, Mefv, Mep1a, Mertk, Metrnl, Mex3c, Mgat5, Mgat5b, Mgl2, Mif, Mir122, Mir125a, Mir139, Mir146, Mir150, Mir155, Mir21a, Mir378b, Mir425, Misp, Mlh1, Mmp19, Mmp25, Mmp28,
Mmp7, Mmp9, Mog, Mospd2, Mpl, Mpz, Ms4a2, Ms4a4a, Ms4a7, Msh2, Msh6, Msmp, Msr1, Mst1r, Mstn, Mta2, Mtdh, Mtfmt, Mtmr4, Mtor, Muc2, Muc5ac, Muc5b, Mug1, Mus81,
Mvk, Mxra8, Mybl1, Myd88, Myo1g, Mysm1, N4bp1, Naip5, Nampt, Nckap1l, Ncoa3, Ndfip1, Ndrg2, Nedd4, Nek7, Nfat5, Nfatc1, Nfatc2, Nfatc2ip, Nfe2l2, Nfil3, Nfkb1, Nfkb2, Nfkbia, Nfkbib,
Nfkbid, Nfkbie, Nfkbiz, Ngfr, Nhej1, Niban3, Nipal3, Nipbl, Nkg7, Nlrc3, Nlrc4, Nlrc5, Nlrp10, Nlrp12, Nlrp1a, Nlrp1b, Nlrp3, Nlrp6, Nlrx1, Nme2, Nmi, Nmu, Nod1, Nod2, Nos2,
Notch2, Nox1, Nox4, Npy1r, Nrip1, Nucb2, Nudcd3, Nup98, Oasl1, Olfm4, Olr1, Orai1, Osmr, Otud1, Otud3, Otud7b, P2rx7, Pacsin1, Parg, Parp1, Parp14, Parp9, Pax5, Pbk, Pcsk1,
Pdcd1, Pdcd1lg2, Pdcd4, Pde4b, Pde4d, Pdia6, Pdlim2, Pecam1, Peli1, Peli2, Pgam5, Pglyrp1, Pglyrp2, Pglyrp3, Pglyrp4, Pgr, Phex, Pi4ka, Pigr, Pik3ap1, Pik3c2a, Pik3cd, Pik3cg, Pilrb1, Pim2,
Pink1, Pip4k2c, Pitx3, Pkn1, Pla1a, Pla2g10, Pla2g2d, Pla2g4a, Plat, Plau, Plaur, Plcd1, Plcg2, Plcl2, Pld3, Pld4, Plg, Plpp6, Pnp, Polb, Polg, Polq, Pomc, Pomt1, Pou2af1,
Pou2f2, Pparg, Ppargc1a, Ppia, Ppp3ca, Ppp3cb, Ppt1, Prap1, Prdm11, Prdx5, Prf1, Prkab1, Prkcb, Prkcd, Prkce, Prkcq, Prkd2, Prkdc, Procr, Psmb10, Pstpip2, Ptgdr, Ptgdr2, Ptger1, Ptger4,
Ptgs2, Ptgs2os, Ptpn13, Ptpn2, Ptpn22, Ptpn6, Ptprc, Pttg1, Pvr, Pycard, Pzp, Qprt, Rab27a, Rabgef1, Rac2, Rad50, Rag1, Rag2, Ramp1, Rap1a, Raph1, Rasal3, Rasgrf2, Rasgrp1, Rasgrp3,
Rassf5, Rbm4, Rbpj, Rc3h1, Rc3h2, Rcan1, Rcc1l, Rdur, Reg3g, Rel, Rela, Relb, Retnla, Retnlb, Rftn1, Rfx5, Rgcc, Rgs1, Rgs13, Rgs16, Rhbdd1, Rhbdd3, Rhbdf2, Rhog, Rif1,
Rigi, Riox2, Ripk2, Rnf115, Rnf122, Rnf128, Rnf168, Rnf19b, Rnf20, Rnf39, Rnf43, Rnf8, Ro60, Rora, Rorc, Rragc, Rsad2, Runx1, Runx3, Ruvbl2, Rxfp2, S100a9, S1pr3, Saa3, Samsn1,
Sarm1, Sart1, Sash3, Sbsn, Scarb1, Scarf1, Scgb1a1, Sctr, Sdc1, Sectm1a, Selenok, Selenov, Selp, Selplg, Sema4a, Sema4b, Sema4d, Serpina6, Serpinb1a, Serpine1, Serpine2, Sesn1, Sfn, Sftpa1, Sftpd,
Sgms1, Sh2b2, Sh2d1a, Sh2d1b1, Sh2d1b2, Sh2d2a, Sh2d3c, Sh3bp2, Sh3yl1, Sharpin, Sigirr, Siglec1, Siglece, Siglecg, Siglech, Sike1, Sirt1, Sirt3, Sirt7, Sit1, Skap1, Skap2, Slamf1, Slamf6, Slc15a4,
Slc29a2, Slc2a6, Slc33a1, Slc37a2, Slc37a4, Slc5a2, Slc6a14, Slfn2, Slfn8, Slpi, Smad3, Smc6, Smcr8, Smg1, Smpdl3b, Snrnp40, Snx8, Socs1, Socs2, Socs3, Socs4, Sod1, Sod3, Son, Sort1,
Sphk1, Spi1, Spib, Spink7, Spns2, Spon2, Spp1, Sppl2a, Spred1, Spta1, Sqstm1, Sra1, Sros1, Sstr4, St6galnac2, Stat1, Stat4, Stat6, Stim1, Sting1, Stk17b, Stk38, Stk4, Stx11, Sucnr1,
Swap70, Syk, Sytl1, Tank, Tarm1, Tasl, Tax1bp1, Tbc1d10c, Tbc1d23, Tbk1, Tbx21, Tbxa2r, Tcirg1, Ten1, Tespa1, Tfpi, Tfpi2, Tg, Tgfb1, Tgif1, Thbd, Thbs1, Ticam1, Ticam2, Tigit,
Timd2, Timd4, Timp3, Tirap, Tlr1, Tlr2, Tlr3, Tlr4, Tlr5, Tlr6, Tlr7, Tlr8, Tlr9, Tmem106a, Tmem160, Tmem219, Tmem234, Tmem268, Tmem79, Tmprss2, Tnf, Tnfaip3, Tnfaip8, Tnfaip8l2, Tnfrsf10b,
Tnfrsf11b, Tnfrsf12a, Tnfrsf13b, Tnfrsf13c, Tnfrsf14, Tnfrsf18, Tnfrsf1a, Tnfrsf1b, Tnfrsf21, Tnfrsf9, Tnfsf10, Tnfsf11, Tnfsf12, Tnfsf13, Tnfsf13b, Tnfsf14, Tnfsf15, Tnfsf4, Tnip1, Tnk2, Tollip, Tradd, Traf2, Traf3, Traf3ip2,
Traf5, Traf6, Trafd1, Traj18, Trem2, Treml1, Trex1, Trib1, Tril, Trim13, Trim14, Trim21, Trim27, Trim29, Trim31, Trim35, Trim38, Trim41, Trim65, Trim8, Trip10, Trp53, Trp53bp1, Trpm2, Trpv1,
Tsc22d3, Tslp, Ttc39aos1, Tusc2, Twist2, Txk, Txndc2, Tyk2, Tyrobp, U90926, Uaca, Ube2s, Unc13d, Unc93b1, Ung, Uox, Usp12, Usp13, Usp18, Usp20, Usp21, Usp25, Usp49, Uvrag, Uxs1,
Vav1, Vav2, Vdr, Vipr2, Vsig4, Vsir, Vstm5, Vtcn1, Was, Wdr41, Wfdc2, Wipf1, Wwp2, Xaf1, Xbp1, Xcr1, Xrcc6, Yod1, Zap70, Zbtb32, Zbtb7b, Zc3h12a, Zc3h12c, Zc3h12d, Zcchc3,
Zdhhc1, Zdhhc11, Zdhhc12, Zdhhc2, Zeb1, Zfp318, Zfp35, Zfp574, Zfp683, Zfp760, Zfpm1, Zg16, Znfx1, Zranb1, Zscan10
